Organism: Caenorhabditis elegans
Source: WormBase development annotations

Genes expressed at this stage: WBPaper00040986 (70):
- cdc-5L (Cell division cycle 5-like protein)
- fkh-4 (Forkhead box protein fkh-4)
- elt-1 (GATA-type domain-containing protein;Transcription factor elt-1)
- swsn-7 (ARID domain-containing protein;SWI/SNF chromatin remodeling complex subunit swsn-7)
- sup-37 (C2H2-type domain-containing protein)
- rbm-26 (C3H1-type domain-containing protein;RRM domain-containing protein)
- attf-4 (AT hook-containing protein attf-4)
- nfyb-1 (Nuclear transcription factor Y subunit nfyb-1)
- nhr-68 (NR LBD domain-containing protein;Nuclear hormone receptor family member nhr-68)
- ceh-32 (Homeobox protein ceh-32)
- rad-54.L2 (Helicase ARIP4;Helicase ATP-binding domain-containing protein)
- dsl-1 (Delta-like protein dsl-1)
- F21D5.9 (C2H2-type domain-containing protein)
- ceh-21 (Homeobox protein ceh-21)
- lin-26 (Transcription factor lin-26)
- pha-4 (Defective pharyngeal development protein 4)
- ges-1 (Gut esterase 1)
- saeg-2 (Suppressor of activated egl-4 protein 2)
- nhr-25 (Nuclear hormone receptor family member nhr-25)
- mnm-2 (Zinc finger protein mnm-2)
- sma-9 (Transcription factor sma-9)
- die-1 (C2H2-type domain-containing protein)
- ceh-43 (Homeobox domain-containing protein;Homeobox protein ceh-43)
- tbx-9 (T-box transcription factor tbx-9)
- dhhc-10 (Palmitoyltransferase)
- nhr-49 (NR LBD domain-containing protein;Nuclear hormone receptor family member nhr-49)
- F16B12.6 (DUF7747 domain-containing protein)
- cnd-1 (Neurogenic differentiation factor 1)
- ceh-6 (Homeobox protein ceh-6)
- myrf-2 (Myelin regulatory factor homolog 2, N-terminal)
- eef-1A.1 (Elongation factor 1-alpha)
- sdz-28 (BTB domain-containing protein)
- eor-1 (C2H2-type domain-containing protein;Zinc finger protein)
- vab-7 (Homeobox protein vab-7)
- tlp-1 (Zinc finger protein tlp-1)
- lin-11 (Protein lin-11)
- ceh-41 (Homeobox domain-containing protein)
- lin-39 (Homeobox protein lin-39)
- glp-1 (glp-1/Notch intracellular domain)
- lsy-27 (Zinc finger protein lsy-27)
- ama-1 (DNA-directed RNA polymerase II subunit RPB1)
- pbrm-1 (Bromo domain-containing protein;HMG box domain-containing protein)
- tps-2 (Alpha,alpha-trehalose-phosphate synthase;Trehalose-6-phosphate phosphatase C-terminal domain-containing protein)
- tbx-8 (T-box transcription factor tbx-8)
- pgp-3 (Multidrug resistance protein pgp-3)
- egl-5 (Homeobox protein egl-5)
- pal-1 (Homeobox protein pal-1)
- ceh-16 (Homeobox protein engrailed-like ceh-16)
- cep-1 (Transcription factor cep-1)
- lin-32 (Protein lin-32)
- dpy-31 (Zinc metalloproteinase dpy-31)
- moe-3 (CCCH-type zinc finger protein moe-3)
- mab-5 (Homeobox protein mab-5)
- nhr-23 (Nuclear hormone receptor family member nhr-23)
- R144.3 (C2H2-type domain-containing protein)
- gadr-1 (pseudo)
- egl-27 (Egg-laying defective protein 27;GATA-type domain-containing protein)
- mir-57 (ncRNA)
- zip-8 (bZIP transcription factor 8)
- unc-130 (Forkhead box protein unc-130)
- ttx-3 (LIM/homeobox protein ttx-3)
- elt-6 (Transcription factor elt-6)
- alr-1 (Homeobox ARX homolog alr-1)
- C50F7.5 (Basic proline-rich protein)
- nhr-69 (Nuclear hormone receptor family member nhr-69)
- C25D7.10 (TPT domain-containing protein)
- tbx-11 (Putative T-box protein 11)
- madf-10 (MADF domain-containing protein)
- T22C8.3 (C2H2-type domain-containing protein)
- nhr-171 (Nuclear receptor domain-containing protein)

Life stage: 321 min post first-cleavage Ce
The time period encompassing the 321st minute post first cleavage at 20 Centigrade with respect to Sulston's lineage tree.
Identifier: WBls:0000432
Parent terms: is a occurrent; is a C. elegans life stage occurring during enclosing embryo; part of enclosing embryo Ce
